microRNA set: VPS33A
Species: Homo sapiens
Database: miEAA, NPInter mature

microRNAs (12):
- hsa-miR-497-3p
- hsa-miR-181a-3p
- hsa-miR-485-3p
- hsa-miR-1226-3p
- hsa-miR-182-3p
- hsa-miR-508-3p
- hsa-miR-675-3p
- hsa-miR-181c-3p
- hsa-miR-762
- hsa-miR-641
- hsa-miR-138-2-3p
- hsa-miR-383-5p
